Organism: Arabidopsis thaliana
Source: Plant Cistrome DAP-seq (O'Malley et al. 2016)
Assay: DAP-seq on PCR-amplified, unmethylated leaf genomic DNA
Peaks: 10146
Target rule: peak summit from 1,000 bp upstream to 200 bp downstream of the gene start

Genes with a peak near their start (3149):
3BETAHSD/D2, 5PTASE11, 5PTASE13, A/N-InvD, AAC1, AAE17, AAE7, AAK6, AAP7, ABCB25, ABCB29, ABCB6, ABCB9, ABCC1, ABCG14, ABCG21, ABCG29, ABCG30, ABCG32, ABCG6, ABCI13, ABIL2, ABS2, ACA10, ACA6,
ACD11, ACHT1, ACLA-2, ACLB-2, ACP2, ACP3, ACR3, ACR7, ADF4, ADG1, ADS1, ADT6, AFB2, AGD11, AGD8, AGL13, AGL31, AGL41, AGL52, AGL65, AGL75, AGL79, AGL82, AGL94, AGO1,
AGO2, AGP17, AGP23, AGP7, AHG11, AHL18, AIG2, AIL6, AIP3, AKR4C8, AL4, ALATS, ALB4, ALE2, ALN, ALP, AMY2, AMY3, ANL2, ANX1, AO4, AOP1, AOS, AOX1B, APC1,
APD1, APG5, APL, APL1, APL3, APO2, APRR4, APX1, APY1, AR192, ARA-2, ARA12, ARD1, ARD3, ARF1, ARF17, ARGAH2, ARI1, ARI16, ARL1, ARP4A, ARP6, ARPC3, ARSK1, ASD1,
ASY2, AT1G01100, AT1G01130, AT1G01250, AT1G01270, AT1G01440, AT1G01448, AT1G01450, AT1G01453, AT1G01830, AT1G01840, AT1G02060, AT1G02110, AT1G02190, AT1G02260, AT1G02813, AT1G02816, AT1G02890, AT1G02990, AT1G03070, AT1G03180, AT1G03320, AT1G03370, AT1G03935, AT1G03982,
AT1G04140, AT1G04171, AT1G04230, AT1G04330, AT1G04380, AT1G04425, AT1G04470, AT1G04490, AT1G04500, AT1G04501, AT1G04560, AT1G04590, AT1G04680, AT1G04850, AT1G04880, AT1G05040, AT1G05150, AT1G05170, AT1G05205, AT1G05210, AT1G05220, AT1G05430, AT1G05450, AT1G05840, AT1G05925,
AT1G05980, AT1G06320, AT1G06550, AT1G06630, AT1G06700, AT1G06790, AT1G06980, AT1G07080, AT1G07190, AT1G07473, AT1G07476, AT1G07480, AT1G07485, AT1G08110, AT1G08165, AT1G08170, AT1G08610, AT1G08760, AT1G08790, AT1G09060, AT1G09160, AT1G09245, AT1G09260, AT1G09280, AT1G09510,
AT1G10100, AT1G10110, AT1G10220, AT1G10300, AT1G10320, AT1G10330, AT1G10490, AT1G10610, AT1G10900, AT1G11060, AT1G11160, AT1G11170, AT1G11200, AT1G11340, AT1G11380, AT1G11710, AT1G11820, AT1G11850, AT1G12244, AT1G12451, AT1G12460, AT1G12650, AT1G12760, AT1G13195, AT1G13350,
AT1G13460, AT1G13630, AT1G13780, AT1G13830, AT1G13840, AT1G13970, AT1G14190, AT1G14260, AT1G14670, AT1G14688, AT1G14820, AT1G15120, AT1G15165, AT1G15170, AT1G15190, AT1G15620, AT1G15730, AT1G15740, AT1G15800, AT1G15810, AT1G15830, AT1G15850, AT1G15860, AT1G15870, AT1G16000,
AT1G16020, AT1G16040, AT1G16100, AT1G16210, AT1G16310, AT1G16320, AT1G16480, AT1G16489, AT1G16905, AT1G18170, AT1G18530, AT1G18745, AT1G18980, AT1G19140, AT1G19190, AT1G19310, AT1G19380, AT1G19490, AT1G19660, AT1G19690, AT1G19715, AT1G19750, AT1G19930, AT1G19970, AT1G20040,
AT1G20270, AT1G20280, AT1G20320, AT1G20540, AT1G20816, AT1G20823, AT1G21010, AT1G21326, AT1G21630, AT1G21722, AT1G21770, AT1G21810, AT1G21920, AT1G21925, AT1G21928, AT1G21930, AT1G21950, AT1G21990, AT1G22067, AT1G22230, AT1G22470, AT1G22520, AT1G22540, AT1G22550, AT1G22600,
AT1G22610, AT1G22651, AT1G22700, AT1G22750, AT1G22885, AT1G22890, AT1G22960, AT1G23350, AT1G23450, AT1G23670, AT1G23680, AT1G23710, AT1G23780, AT1G23880, AT1G23890, AT1G24140, AT1G24330, AT1G24560, AT1G24575, AT1G25370, AT1G25375, AT1G25400, AT1G25460, AT1G26100, AT1G26218,
AT1G26490, AT1G26500, AT1G26515, AT1G26590, AT1G26620, AT1G27160, AT1G27385, AT1G27530, AT1G27660, AT1G27850, AT1G28160, AT1G28280, AT1G28281, AT1G28500, AT1G28570, AT1G28815, AT1G29060, AT1G29090, AT1G29240, AT1G29430, AT1G29680, AT1G29785, AT1G29790, AT1G30160, AT1G30290,
AT1G30300, AT1G30430, AT1G30440, AT1G30590, AT1G30600, AT1G30755, AT1G30780, AT1G30800, AT1G30814, AT1G30860, AT1G30890, AT1G31000, AT1G31080, AT1G31390, AT1G31730, AT1G31772, AT1G32020, AT1G32172, AT1G32250, AT1G32520, AT1G32530, AT1G32690, AT1G32730, AT1G32920, AT1G33265,
AT1G33500, AT1G33615, AT1G33780, AT1G33811, AT1G33820, AT1G33870, AT1G33925, AT1G34220, AT1G34300, AT1G34315, AT1G34360, AT1G34418, AT1G34480, AT1G34575, AT1G35220, AT1G35290, AT1G35510, AT1G35537, AT1G35617, AT1G36320, AT1G36942, AT1G36970, AT1G37000, AT1G42480, AT1G42680,
AT1G44085, AT1G44125, AT1G44920, AT1G45110, AT1G45231, AT1G45248, AT1G47497, AT1G48230, AT1G48450, AT1G48460, AT1G49180, AT1G49280, AT1G49450, AT1G49475, AT1G49490, AT1G49560, AT1G49590, AT1G49700, AT1G49990, AT1G50190, AT1G50510, AT1G50720, AT1G50750, AT1G51130, AT1G51210,
AT1G51355, AT1G51410, AT1G51550, AT1G52315, AT1G52450, AT1G52620, AT1G52630, AT1G52820, AT1G52855, AT1G52860, AT1G52870, AT1G52990, AT1G53100, AT1G53110, AT1G53550, AT1G53633, AT1G53645, AT1G53801, AT1G53935, AT1G54020, AT1G54215, AT1G54355, AT1G54410, AT1G54420, AT1G54530,
AT1G54700, AT1G54920, AT1G55040, AT1G55090, AT1G55290, AT1G55365, AT1G55625, AT1G55750, AT1G55770, AT1G56120, AT1G56460, AT1G56610, AT1G57610, AT1G57613, AT1G58007, AT1G58060, AT1G58070, AT1G58242, AT1G58245, AT1G58248, AT1G58420, AT1G58590, AT1G59780, AT1G60070, AT1G60525,
AT1G60545, AT1G60580, AT1G60913, AT1G61105, AT1G61180, AT1G61353, AT1G61420, AT1G61590, AT1G61780, AT1G61795, AT1G61900, AT1G61960, AT1G62050, AT1G62190, AT1G62333, AT1G63070, AT1G63080, AT1G63110, AT1G63230, AT1G63350, AT1G63580, AT1G63770, AT1G63790, AT1G63870, AT1G64610,
AT1G64650, AT1G64680, AT1G65010, AT1G65070, AT1G65080, AT1G65200, AT1G65570, AT1G65830, AT1G66080, AT1G66090, AT1G66180, AT1G66220, AT1G66310, AT1G66345, AT1G66420, AT1G66460, AT1G66480, AT1G66810, AT1G66820, AT1G67148, AT1G67160, AT1G67170, AT1G67180, AT1G67238, AT1G67400,
AT1G67530, AT1G67570, AT1G67635, AT1G67640, AT1G67700, AT1G67820, AT1G67855, AT1G68110, AT1G68200, AT1G68410, AT1G68420, AT1G68470, AT1G68526, AT1G68580, AT1G68660, AT1G68960, AT1G69210, AT1G69350, AT1G69526, AT1G69760, AT1G69800, AT1G69818, AT1G70030, AT1G70209, AT1G70220,
AT1G70640, AT1G70650, AT1G70990, AT1G71000, AT1G71110, AT1G71420, AT1G71430, AT1G71690, AT1G71730, AT1G72160, AT1G72170, AT1G72270, AT1G72420, AT1G72660, AT1G72690, AT1G72820, AT1G73040, AT1G73050, AT1G73090, AT1G73380, AT1G73602, AT1G73760, AT1G73770, AT1G73890, AT1G73900,
AT1G73920, AT1G73940, AT1G73980, AT1G74060, AT1G74240, AT1G74370, AT1G74460, AT1G74630, AT1G74875, AT1G74929, AT1G74990, AT1G75090, AT1G75163, AT1G75166, AT1G75360, AT1G75370, AT1G75388, AT1G75600, AT1G75670, AT1G75880, AT1G76010, AT1G76120, AT1G76210, AT1G76550, AT1G76600,
AT1G76630, AT1G76770, AT1G76780, AT1G77250, AT1G77280, AT1G77405, AT1G77500, AT1G77520, AT1G77600, AT1G77620, AT1G77770, AT1G77960, AT1G78010, AT1G78030, AT1G78110, AT1G78310, AT1G78420, AT1G78470, AT1G78930, AT1G79010, AT1G80280, AT1G80400, AT1G80440, AT1G80530, AT1G80630,
AT1G80640, AT1G80780, AT1G80910, AT1G80970, AT2G01023, AT2G01240, AT2G01250, AT2G01300, AT2G01330, AT2G01710, AT2G01800, AT2G01920, AT2G02026, AT2G02050, AT2G02061, AT2G02510, AT2G02515, AT2G02610, AT2G02780, AT2G03000, AT2G03110, AT2G03130, AT2G03140, AT2G03200, AT2G03250,
AT2G03350, AT2G03430, AT2G03560, AT2G03610, AT2G03821, AT2G03850, AT2G04020, AT2G04034, AT2G04046, AT2G04070, AT2G04080, AT2G04220, AT2G04740, AT2G04800, AT2G04810, AT2G04840, AT2G05160, AT2G05360, AT2G05765, AT2G05812, AT2G05910, AT2G06090, AT2G07170, AT2G10602, AT2G10950,
AT2G10970, AT2G10975, AT2G11522, AT2G11778, AT2G12461, AT2G12900, AT2G13272, AT2G13422, AT2G13840, AT2G14115, AT2G14255, AT2G14285, AT2G14460, AT2G14520, AT2G14710, AT2G14760, AT2G14835, AT2G14846, AT2G14850, AT2G14860, AT2G14870, AT2G15220, AT2G15260, AT2G15270, AT2G15560,
AT2G15695, AT2G15760, AT2G16005, AT2G16270, AT2G16380, AT2G16870, AT2G16990, AT2G17000, AT2G17020, AT2G17030, AT2G17036, AT2G17140, AT2G17210, AT2G17600, AT2G17630, AT2G17695, AT2G17710, AT2G17740, AT2G17845, AT2G18140, AT2G18310, AT2G18320, AT2G18340, AT2G18600, AT2G18810,
AT2G18840, AT2G18860, AT2G18876, AT2G18917, AT2G18940, AT2G19000, AT2G19220, AT2G19300, AT2G19320, AT2G19680, AT2G19790, AT2G20050, AT2G20250, AT2G20330, AT2G20562, AT2G20720, AT2G21080, AT2G21237, AT2G21385, AT2G21430, AT2G21440, AT2G21500, AT2G21990, AT2G22600, AT2G22805,
AT2G23020, AT2G23160, AT2G23270, AT2G23450, AT2G23690, AT2G23834, AT2G23945, AT2G23970, AT2G24170, AT2G24340, AT2G24460, AT2G24615, AT2G24617, AT2G24696, AT2G24830, AT2G24834, AT2G24960, AT2G25185, AT2G25270, AT2G25280, AT2G25310, AT2G25565, AT2G25780, AT2G26050, AT2G26240,
AT2G26620, AT2G26790, AT2G27140, AT2G27200, AT2G27560, AT2G27570, AT2G27660, AT2G27680, AT2G27780, AT2G28450, AT2G28460, AT2G28580, AT2G28620, AT2G28755, AT2G28870, AT2G29030, AT2G29340, AT2G29452, AT2G29590, AT2G29820, AT2G29970, AT2G30000, AT2G30150, AT2G30430, AT2G30680,
AT2G31018, AT2G31550, AT2G31590, AT2G31730, AT2G31800, AT2G31810, AT2G31820, AT2G31981, AT2G32160, AT2G32350, AT2G32360, AT2G32430, AT2G32645, AT2G32785, AT2G32788, AT2G32880, AT2G32885, AT2G33190, AT2G33250, AT2G33255, AT2G33280, AT2G33300, AT2G33370, AT2G33550, AT2G33705,
AT2G33850, AT2G33930, AT2G33940, AT2G33960, AT2G33970, AT2G34170, AT2G34186, AT2G34190, AT2G34320, AT2G34590, AT2G34950, AT2G35130, AT2G35208, AT2G35290, AT2G35345, AT2G35384, AT2G35387, AT2G35420, AT2G35840, AT2G35900, AT2G36430, AT2G36480, AT2G36500, AT2G36560, AT2G36720,
AT2G36724, AT2G36730, AT2G36780, AT2G36792, AT2G36885, AT2G36980, AT2G37020, AT2G37070, AT2G37130, AT2G37585, AT2G37730, AT2G37750, AT2G37870, AT2G38090, AT2G38100, AT2G38480, AT2G38695, AT2G38740, AT2G38890, AT2G39430, AT2G39650, AT2G39670, AT2G39725, AT2G39865, AT2G39870,
AT2G40110, AT2G40116, AT2G40205, AT2G40230, AT2G40310, AT2G40450, AT2G40520, AT2G40650, AT2G40660, AT2G41410, AT2G41415, AT2G41475, AT2G41480, AT2G41600, AT2G41610, AT2G41640, AT2G41670, AT2G41830, AT2G42030, AT2G42060, AT2G42340, AT2G42390, AT2G42460, AT2G42730, AT2G42750,
AT2G42760, AT2G42770, AT2G42780, AT2G42900, AT2G42920, AT2G42990, AT2G43090, AT2G43110, AT2G43120, AT2G43137, AT2G43138, AT2G43220, AT2G43235, AT2G43240, AT2G43250, AT2G43261, AT2G43340, AT2G43440, AT2G43445, AT2G43530, AT2G43890, AT2G44200, AT2G44250, AT2G44530, AT2G44630,
AT2G44700, AT2G44710, AT2G44930, AT2G45040, AT2G45406, AT2G45620, AT2G45685, AT2G45780, AT2G45870, AT2G45910, AT2G46220, AT2G46375, AT2G46600, AT2G46915, AT2G47320, AT2G47630, AT2G47790, AT2G47830, AT3G01010, AT3G01015, AT3G01230, AT3G01260, AT3G01311, AT3G01313, AT3G01316,
AT3G01322, AT3G01325, AT3G01430, AT3G01490, AT3G01513, AT3G01960, AT3G02010, AT3G02125, AT3G02160, AT3G02190, AT3G02200, AT3G02220, AT3G02280, AT3G02420, AT3G02650, AT3G02860, AT3G02890, AT3G03140, AT3G03272, AT3G03305, AT3G03370, AT3G03570, AT3G03580, AT3G03890, AT3G03920,
AT3G03930, AT3G04040, AT3G04140, AT3G04220, AT3G04300, AT3G04360, AT3G04440, AT3G04700, AT3G04930, AT3G04960, AT3G04990, AT3G05155, AT3G05165, AT3G05193, AT3G05230, AT3G05300, AT3G05390, AT3G05400, AT3G05610, AT3G05810, AT3G05936, AT3G06335, AT3G06530, AT3G06545, AT3G06665,
AT3G06750, AT3G06870, AT3G07210, AT3G07340, AT3G07440, AT3G07760, AT3G08490, AT3G08840, AT3G08910, AT3G08930, AT3G09200, AT3G09405, AT3G09410, AT3G09430, AT3G09450, AT3G09505, AT3G09580, AT3G09590, AT3G09680, AT3G09975, AT3G09980, AT3G10030, AT3G10040, AT3G10080, AT3G10090,
AT3G10116, AT3G10180, AT3G10185, AT3G10190, AT3G10200, AT3G10250, AT3G10415, AT3G10430, AT3G10439, AT3G10440, AT3G10460, AT3G10810, AT3G10880, AT3G11100, AT3G11160, AT3G11180, AT3G11230, AT3G11310, AT3G11320, AT3G11470, AT3G11600, AT3G11773, AT3G11780, AT3G11800, AT3G11890,
AT3G12540, AT3G12775, AT3G12860, AT3G12910, AT3G13190, AT3G13226, AT3G13228, AT3G13410, AT3G13420, AT3G13480, AT3G13590, AT3G13600, AT3G13674, AT3G13677, AT3G13680, AT3G13686, AT3G13740, AT3G13880, AT3G13898, AT3G13950, AT3G14220, AT3G14430, AT3G14431, AT3G14580, AT3G14730,
AT3G14840, AT3G14960, AT3G15040, AT3G15280, AT3G15290, AT3G15480, AT3G15570, AT3G15610, AT3G15830, AT3G15860, AT3G15930, AT3G16310, AT3G16510, AT3G16750, AT3G16760, AT3G16851, AT3G17080, AT3G17130, AT3G17430, AT3G17570, AT3G17626, AT3G18120, AT3G18150, AT3G18190, AT3G18210,
AT3G18215, AT3G18291, AT3G18295, AT3G18760, AT3G19184, AT3G19440, AT3G19508, AT3G19530, AT3G19690, AT3G19810, AT3G19940, AT3G20180, AT3G20850, AT3G21300, AT3G21310, AT3G21490, AT3G21910, AT3G22022, AT3G22230, AT3G22345, AT3G22421, AT3G22430, AT3G22510, AT3G22600, AT3G22620,
AT3G23245, AT3G23300, AT3G23320, AT3G23350, AT3G23360, AT3G23370, AT3G23450, AT3G23460, AT3G23600, AT3G23650, AT3G23750, AT3G23880, AT3G24000, AT3G24068, AT3G24070, AT3G24230, AT3G24600, AT3G24610, AT3G24750, AT3G24840, AT3G24850, AT3G25030, AT3G25400, AT3G25480, AT3G25545,
AT3G26040, AT3G26050, AT3G26085, AT3G26235, AT3G26539, AT3G26730, AT3G26750, AT3G26820, AT3G26922, AT3G26930, AT3G26934, AT3G26950, AT3G27040, AT3G27340, AT3G27410, AT3G27500, AT3G27540, AT3G27570, AT3G27700, AT3G27809, AT3G27880, AT3G27950, AT3G28216, AT3G28220, AT3G28310,
AT3G28540, AT3G28650, AT3G28880, AT3G29036, AT3G29152, AT3G29185, AT3G29330, AT3G29431, AT3G30320, AT3G30370, AT3G30390, AT3G31068, AT3G32896, AT3G32905, AT3G41979, AT3G42140, AT3G42148, AT3G42150, AT3G42725, AT3G42728, AT3G42850, AT3G42950, AT3G43400, AT3G43430, AT3G43431,
AT3G43490, AT3G43520, AT3G43550, AT3G43590, AT3G43750, AT3G43829, AT3G44100, AT3G44150, AT3G44170, AT3G44190, AT3G44280, AT3G44450, AT3G44590, AT3G44700, AT3G44718, AT3G44740, AT3G44850, AT3G45040, AT3G45050, AT3G45080, AT3G45200, AT3G45220, AT3G45230, AT3G45242, AT3G45470,
AT3G45540, AT3G45580, AT3G45670, AT3G45680, AT3G45810, AT3G45910, AT3G46150, AT3G46160, AT3G46170, AT3G46280, AT3G46610, AT3G46658, AT3G46720, AT3G47110, AT3G48208, AT3G48210, AT3G48515, AT3G48540, AT3G48660, AT3G49140, AT3G49142, AT3G49150, AT3G49630, AT3G49640, AT3G49668,
AT3G49725, AT3G49770, AT3G49790, AT3G50300, AT3G50350, AT3G50570, AT3G50685, AT3G50751, AT3G50840, AT3G50845, AT3G50850, AT3G50860, AT3G51100, AT3G51210, AT3G51220, AT3G51230, AT3G51350, AT3G51370, AT3G51440, AT3G51660, AT3G51930, AT3G52060, AT3G52070, AT3G52110, AT3G52260,
AT3G52550, AT3G52565, AT3G52570, AT3G52905, AT3G52980, AT3G53190, AT3G53294, AT3G53490, AT3G53890, AT3G53930, AT3G53980, AT3G54000, AT3G54470, AT3G54625, AT3G54910, AT3G55780, AT3G56460, AT3G56510, AT3G56730, AT3G56750, AT3G57580, AT3G57700, AT3G57710, AT3G57730, AT3G57740,
AT3G57850, AT3G57890, AT3G57900, AT3G57970, AT3G58250, AT3G58310, AT3G58320, AT3G58440, AT3G58450, AT3G58830, AT3G59470, AT3G59660, AT3G59670, AT3G59740, AT3G60150, AT3G60238, AT3G60270, AT3G60320, AT3G60340, AT3G60490, AT3G60560, AT3G60580, AT3G60710, AT3G60760, AT3G60770,
AT3G60780, AT3G60800, AT3G60805, AT3G60810, AT3G60897, AT3G61090, AT3G61105, AT3G61118, AT3G61170, AT3G61389, AT3G61390, AT3G61400, AT3G61540, AT3G62000, AT3G62180, AT3G62190, AT3G62220, AT3G62350, AT3G62400, AT3G62710, AT3G62840, AT3G63006, AT3G63320, AT3G63380, AT3G63400,
AT3G63480, AT4G00124, AT4G00130, AT4G00560, AT4G00580, AT4G00610, AT4G00940, AT4G00955, AT4G00960, AT4G01290, AT4G01910, AT4G01915, AT4G01930, AT4G01935, AT4G02340, AT4G02800, AT4G03113, AT4G03200, AT4G03220, AT4G03260, AT4G03370, AT4G03380, AT4G03405, AT4G03480, AT4G03827,
AT4G03935, AT4G04200, AT4G04630, AT4G05030, AT4G05040, AT4G05070, AT4G05071, AT4G05080, AT4G05136, AT4G05220, AT4G05230, AT4G05240, AT4G05460, AT4G05590, AT4G06676, AT4G06744, AT4G07380, AT4G08140, AT4G08210, AT4G08330, AT4G08351, AT4G08406, AT4G08510, AT4G08530, AT4G08670,
AT4G08878, AT4G09040, AT4G09060, AT4G09110, AT4G09150, AT4G09340, AT4G09649, AT4G09670, AT4G09810, AT4G09880, AT4G09890, AT4G09930, AT4G10010, AT4G10080, AT4G10130, AT4G10140, AT4G10150, AT4G10220, AT4G10260, AT4G10360, AT4G10507, AT4G10600, AT4G10603, AT4G10790, AT4G10955,
AT4G11000, AT4G11040, AT4G11100, AT4G11175, AT4G11177, AT4G11290, AT4G11860, AT4G11870, AT4G11910, AT4G12545, AT4G12590, AT4G12600, AT4G12731, AT4G12735, AT4G12917, AT4G12980, AT4G13030, AT4G13130, AT4G13200, AT4G13210, AT4G13220, AT4G13230, AT4G13360, AT4G13690, AT4G13710,
AT4G13760, AT4G13790, AT4G13885, AT4G14020, AT4G14090, AT4G14096, AT4G14100, AT4G14145, AT4G14190, AT4G14200, AT4G14272, AT4G14600, AT4G14720, AT4G14805, AT4G14810, AT4G14815, AT4G14920, AT4G15061, AT4G15120, AT4G15242, AT4G15270, AT4G15830, AT4G15840, AT4G16195, AT4G16200,
AT4G16240, AT4G16410, AT4G16450, AT4G16470, AT4G16490, AT4G16610, AT4G16630, AT4G16720, AT4G16765, AT4G16800, AT4G17100, AT4G17310, AT4G17370, AT4G17998, AT4G18060, AT4G18070, AT4G18440, AT4G18660, AT4G18950, AT4G18970, AT4G19250, AT4G19360, AT4G19370, AT4G19420, AT4G19460,
AT4G19770, AT4G19829, AT4G19865, AT4G19970, AT4G19980, AT4G20080, AT4G20150, AT4G20250, AT4G20350, AT4G20430, AT4G21213, AT4G21323, AT4G21630, AT4G21660, AT4G21770, AT4G21780, AT4G21895, AT4G21910, AT4G22214, AT4G22235, AT4G22265, AT4G22290, AT4G22400, AT4G22440, AT4G22517,
AT4G22530, AT4G22560, AT4G22635, AT4G22650, AT4G22660, AT4G22666, AT4G22753, AT4G22820, AT4G22940, AT4G23120, AT4G23390, AT4G23500, AT4G23580, AT4G23760, AT4G23820, AT4G23840, AT4G23870, AT4G23950, AT4G23960, AT4G23970, AT4G24410, AT4G24780, AT4G24860, AT4G24880, AT4G24974,
AT4G25030, AT4G25040, AT4G25090, AT4G25635, AT4G25730, AT4G25920, AT4G25940, AT4G26370, AT4G26375, AT4G26380, AT4G26542, AT4G26580, AT4G26582, AT4G26670, AT4G26790, AT4G26830, AT4G26990, AT4G27020, AT4G27380, AT4G27595, AT4G27652, AT4G27790, AT4G27870, AT4G27900, AT4G28020,
AT4G28030, AT4G28060, AT4G28068, AT4G28070, AT4G28370, AT4G28450, AT4G28460, AT4G28652, AT4G28690, AT4G28740, AT4G28990, AT4G29030, AT4G29033, AT4G29035, AT4G29260, AT4G29390, AT4G29400, AT4G29415, AT4G29550, AT4G29620, AT4G29690, AT4G29890, AT4G29950, AT4G30000, AT4G30010,
AT4G30150, AT4G30180, AT4G30240, AT4G30410, AT4G30470, AT4G30540, AT4G30662, AT4G30680, AT4G30690, AT4G30900, AT4G30910, AT4G30990, AT4G31150, AT4G31320, AT4G31570, AT4G31810, AT4G31895, AT4G31985, AT4G32020, AT4G32050, AT4G32390, AT4G32750, AT4G32760, AT4G32915, AT4G32920,
AT4G32950, AT4G32970, AT4G33160, AT4G33500, AT4G33585, AT4G33720, AT4G33870, AT4G34035, AT4G34090, AT4G34140, AT4G34400, AT4G34560, AT4G34880, AT4G35120, AT4G35270, AT4G35510, AT4G35610, AT4G35720, AT4G35810, AT4G35940, AT4G36050, AT4G36090, AT4G36197, AT4G36245, AT4G36520,
AT4G36610, AT4G37022, AT4G37210, AT4G37445, AT4G37480, AT4G37685, AT4G37880, AT4G37900, AT4G38350, AT4G38930, AT4G38932, AT4G38940, AT4G38980, AT4G39140, AT4G39520, AT4G39570, AT4G39795, AT4G39810, AT4G39970, AT4G40030, AT4G40040, AT4G40085, AT5G01075, AT5G01120, AT5G01130,
AT5G01160, AT5G01210, AT5G01215, AT5G01365, AT5G01470, AT5G02021, AT5G02025, AT5G02615, AT5G02720, AT5G02730, AT5G03120, AT5G03420, AT5G03500, AT5G03545, AT5G03620, AT5G03705, AT5G03775, AT5G03850, AT5G03900, AT5G03920, AT5G03944, AT5G03970, AT5G04045, AT5G04060, AT5G04160,
AT5G04170, AT5G04270, AT5G04320, AT5G04420, AT5G04480, AT5G04690, AT5G05020, AT5G05300, AT5G05310, AT5G05330, AT5G05360, AT5G05530, AT5G05598, AT5G05800, AT5G05840, AT5G05910, AT5G05985, AT5G05990, AT5G06550, AT5G06790, AT5G07030, AT5G07170, AT5G07571, AT5G07710, AT5G07980,
AT5G08060, AT5G08075, AT5G08220, AT5G08250, AT5G08300, AT5G08390, AT5G08391, AT5G08440, AT5G08480, AT5G08695, AT5G08720, AT5G09280, AT5G09290, AT5G09443, AT5G09450, AT5G09770, AT5G10150, AT5G10160, AT5G10530, AT5G10560, AT5G11080, AT5G11090, AT5G11225, AT5G11430, AT5G11560,
AT5G11600, AT5G11620, AT5G11820, AT5G11830, AT5G11940, AT5G12043, AT5G12050, AT5G12070, AT5G12440, AT5G12850, AT5G12950, AT5G13070, AT5G13181, AT5G13890, AT5G13920, AT5G14470, AT5G14720, AT5G14730, AT5G14850, AT5G14860, AT5G15060, AT5G15070, AT5G15420, AT5G15430, AT5G15610,
AT5G15740, AT5G15815, AT5G15820, AT5G15870, AT5G15880, AT5G15940, AT5G16090, AT5G16220, AT5G16360, AT5G16380, AT5G16640, AT5G16800, AT5G16810, AT5G16960, AT5G17070, AT5G17073, AT5G17160, AT5G17650, AT5G17795, AT5G17820, AT5G17847, AT5G17850, AT5G17900, AT5G18065, AT5G18150,
AT5G18500, AT5G18550, AT5G18760, AT5G18770, AT5G18940, AT5G18970, AT5G19060, AT5G19210, AT5G19230, AT5G19270, AT5G19290, AT5G19485, AT5G19510, AT5G19670, AT5G19930, AT5G19940, AT5G20120, AT5G20310, AT5G20370, AT5G20670, AT5G21070, AT5G21950, AT5G22040, AT5G22050, AT5G22100,
AT5G22180, AT5G22550, AT5G22608, AT5G22670, AT5G22730, AT5G22794, AT5G23027, AT5G23100, AT5G23170, AT5G23370, AT5G23390, AT5G23535, AT5G23600, AT5G23900, AT5G23903, AT5G24080, AT5G24180, AT5G24240, AT5G24250, AT5G24316, AT5G24340, AT5G24580, AT5G25020, AT5G25080, AT5G25102,
AT5G25430, AT5G25820, AT5G25840, AT5G25860, AT5G26060, AT5G26070, AT5G26090, AT5G26100, AT5G26110, AT5G26600, AT5G26630, AT5G26690, AT5G26700, AT5G26790, AT5G27010, AT5G27020, AT5G27290, AT5G27300, AT5G27330, AT5G27340, AT5G27760, AT5G27889, AT5G27890, AT5G27920, AT5G27970,
AT5G27980, AT5G27990, AT5G28040, AT5G28500, AT5G28620, AT5G31412, AT5G32450, AT5G32613, AT5G33300, AT5G33421, AT5G34780, AT5G34828, AT5G34829, AT5G35170, AT5G35400, AT5G35430, AT5G35470, AT5G35690, AT5G35695, AT5G35930, AT5G35995, AT5G36000, AT5G36160, AT5G36300, AT5G37280,
AT5G37290, AT5G37310, AT5G37351, AT5G37420, AT5G37450, AT5G37460, AT5G37690, AT5G37840, AT5G37870, AT5G37920, AT5G37990, AT5G38396, AT5G38610, AT5G38910, AT5G39090, AT5G39200, AT5G39230, AT5G39330, AT5G39410, AT5G39493, AT5G39730, AT5G39850, AT5G39910, AT5G40190, AT5G40250,
AT5G40275, AT5G40340, AT5G40405, AT5G40500, AT5G40570, AT5G40630, AT5G40790, AT5G40960, AT5G40970, AT5G41110, AT5G41330, AT5G41500, AT5G41580, AT5G41612, AT5G41730, AT5G41740, AT5G41765, AT5G41770, AT5G41940, AT5G41950, AT5G42053, AT5G42110, AT5G42330, AT5G42655, AT5G42740,
AT5G42840, AT5G43020, AT5G43100, AT5G43140, AT5G43190, AT5G43695, AT5G43745, AT5G44490, AT5G44572, AT5G44574, AT5G44820, AT5G44840, AT5G44850, AT5G44900, AT5G45360, AT5G45490, AT5G45760, AT5G45790, AT5G46200, AT5G46310, AT5G46595, AT5G46874, AT5G46900, AT5G47290, AT5G47300,
AT5G47400, AT5G47440, AT5G48110, AT5G48220, AT5G48240, AT5G48335, AT5G48360, AT5G48420, AT5G48560, AT5G48655, AT5G48690, AT5G48710, AT5G49200, AT5G49210, AT5G49540, AT5G49665, AT5G49950, AT5G50090, AT5G50335, AT5G50500, AT5G50840, AT5G50860, AT5G50910, AT5G51180, AT5G51570,
AT5G51580, AT5G51740, AT5G51830, AT5G51840, AT5G52495, AT5G52500, AT5G52540, AT5G52580, AT5G52660, AT5G52670, AT5G52760, AT5G52880, AT5G52970, AT5G53030, AT5G53100, AT5G53240, AT5G53360, AT5G53588, AT5G53590, AT5G53740, AT5G53742, AT5G54010, AT5G54062, AT5G54067, AT5G54100,
AT5G54130, AT5G54210, AT5G54375, AT5G54550, AT5G54560, AT5G54569, AT5G54585, AT5G55330, AT5G55565, AT5G55660, AT5G55855, AT5G55893, AT5G56070, AT5G56075, AT5G56100, AT5G56120, AT5G56370, AT5G56410, AT5G56570, AT5G56770, AT5G57270, AT5G57410, AT5G57700, AT5G57747, AT5G57750,
AT5G58740, AT5G58750, AT5G58900, AT5G59130, AT5G59210, AT5G59230, AT5G59460, AT5G59600, AT5G59610, AT5G59700, AT5G59760, AT5G60280, AT5G60310, AT5G60320, AT5G60335, AT5G60350, AT5G60548, AT5G60800, AT5G60805, AT5G60980, AT5G61040, AT5G61300, AT5G61540, AT5G61610, AT5G61680,
AT5G61835, AT5G61865, AT5G62210, AT5G62240, AT5G62340, AT5G62910, AT5G63100, AT5G63145, AT5G63150, AT5G63410, AT5G63905, AT5G63940, AT5G64010, AT5G64230, AT5G64380, AT5G64401, AT5G64540, AT5G64541, AT5G64572, AT5G64600, AT5G65274, AT5G65300, AT5G65400, AT5G65520, AT5G65530,
AT5G65533, AT5G65535, AT5G65540, AT5G65580, AT5G65820, AT5G66052, AT5G66250, AT5G66260, AT5G66370, AT5G66607, AT5G66650, AT5G66710, AT5G66790, AT5G66820, AT5G67455, AT5G67488, AtCDC48B, ATCES1, ATCHR12, ATCS, ATCSLB05, ATG8B, ATKRS-1, ATL43, ATL5,
ATL6, ATMPK13, ATN, ATN1, ATOBGM, ATOZI1, ATPQ, ATPXG2, ATRX, ATSMC2, ATSRL1, ATXR6, AVA-P1, AZG1, BAG5, BAG7, BASL, BASS2, BAT1, BAT5, BBX27, BEH1, BETA-OHASE 2, BFN1, BG5,
BGAL11, BGL2, BGLU17, BGLU32, BGLU45, bHLH11, BIL4, BIR6, BOR5, BPS1, BR6OX2, BSK3, BT4, BTI2, BUBR1, BXL2, bZIP44, CAB1, CAB2, CALS5, CAM4, CAM6, CAND1, CASP5, CAT6,
CB5-B, CBL1, CBP20, CCB3, CCB4, CCH, CDC27a, cdc2cAt, CDEF1, CDT1B, CEG, CEL2, CER3, CER9, CESA1, CEST, CHI, CHLI2, CHX19, CHX4, CHX9, CIP8, CIPK13, CIPK18, CIPK2,
CIPK26, CK1, ckl12, CKL2, CLC-F, CLE17, CLE26, CLPB4, CLPR1, CLPS3, CLT2, CNGC13, CNGC7, CNGC9, CNX3, COL4, COR15B, COX10, CP12-2, CPC, CPK18, CPK2, CPK27, CPK31, CPL1,
CPL3, CPL4, CPL5, Cpn60beta3, CPSF30, CRCK2, CRF8, CRK23, CRK25, CRK3, CRK31, CRK32, CRK34, CRK37, CRK5, CRK6, CRL1, CRLK1, CRR41, CRT1b, CSK, CSLG1, CSN5B, CSN6B, CSTF64,
CSY1, CSY5, CUL4, CW7, CXE18, CXIP2, CYC1BAT, CYCA1;2, CYCA2;3, CYCB1;4, CYCD1;1, CYCD4;1, CYCP3;2, CYN, CYP38, CYP5, CYP703A2, CYP71B31, CYP71B32, CYP71B4, CYP71B6, CYP71B8, CYP721A1, CYP72A8, CYP77A5P,
CYP77A9, CYP78A9, CYP79A3P, CYP79C2, CYP81K2, CYP93D1, CYP94B1, CYP96A10, CYP96A12, CYP97B3, CYS2, D-CDES, DAN1, DAR7, DAZ1, DCAF1, DCI1, DCP5-L, DEG9, DEL3, DEX1, DFC, DGK4, DGK7, DGL1,
DHAR1, DHNAT1, DHNAT2, DIM1B, DML1, DMP7, DND1, DNMT2, DOF4.5, DOT3, DRB2, DRP5A, DTA2, DUF2, DYT1, DYW1, EBP, ECA1, ECHIA, ECT4, EDL2, EDR2, EDS1, EGY1, EIF4E,
eIF4E3, EIF4G, eIFiso4G1, ELC, EMB1006, EMB1270, EMB1290, emb1644, EMB2024, emb2458, EMB2753, EMB2766, EMB2773, EMB2813, EMB2816, EMB3111, EMB3144, EMB976, ENODL14, ENODL3, EP1, ERA1, ERD14, ERD2, ERD2B,
ERD7, ERF104, ERF11, ERF12, ERF13, ERG28, ERL1, ESP, ET2, ETC1, ETG1, ETP1, EXL5, EXO70H3, EXO70H6, EXPA10, EXPA12, EXPA17, EXPA2, EXPB3, EYA, F3H, FAC19, FADA, FAF1,
FAMT, FBP7, FC1, FCA, FER4, FIO1, FIP2, FKBP13, FKD1, FLA2, FLA20, FLP1, FRA1, FRB1, FRO1, FRO4, FRS7, FRS9, FRU, FTIP1, ftsh7, FUS9, FUT12, FUT6, FXG1,
G4, GAE2, GALS1, GAMMA CA1, GAMMA-ADAPTIN 1, GAMMA-H2AX, GAS41, GASA5, GATA7, GAUT1, GAUT14, GDU2, GEX3, GGPS1, GH3.17, GH9B14, GILT, GL2, GLCAK, GLE1, GLIP2, GLP10, GLP4, GLR2.8, GLX1,
GLX2-1, GLY1, GLYR1, GOA, GolS4, GOS12, GPAT2, GPAT4, GPAT5, GPAT7, GPAT8, GPX6, GR1, GRF12, GRF13, GRF4, GRF7, GRH1, GRI, GRIK1, GRIK2, GRXC1, GSA1, GSTF6, GSTL2,
GSTL3, GSTU3, GSTU5, GSTU8, GT-1, GTA2, GTG2, GTR2, GulLO3, GulLO6, GUS3, GUT2, GXM3, GXMT1, HA2, HA3, HA4, HA5, HAG2, HAM2, HBP5, HCF101, HCF164, HCS1, HDA7,
HDA9, HEME1, HEMG2, HEN4, HGL1, HIPP25, HIR1, HIRA, HIT1, HKL1, HLL, HMG, HMG1, HMGB5, HPR3, HPT1, HSD3, HSF3, HSFA9, HSK, HSL2, HSP23.6-MITO, HTB11, HTH, HVA22E,
HVA22G, HVA22J, HVT1, IAA6, ICK1, IDD4, IDH2, IDN2, IGPD, IKU2, ILA, ILL1, ILL2, ILP1, IMD3, IMP4, IMPA-5, IMPA-8, IMS1, ING1, INT3, INT4, IOS1, IP5PII, IPT7,
IPT9, IQD13, IQD16, IQD23, IRE1-1, IREG3, IRX15-L, ISU2, JAZ6, KAB1, KAI2, KAPP, KCO3, KCS15, KCS16, KCS18, KDTA, KEA1, KEA3, KMS1, KNAT2, KRP2, KRP6, KT2/3, KUP10,
KUP11, LAC10, LAG1, LAP1, LAP6, LARP1a, LARP1b, LARP1c, LCAT3, LCBK1, LCR1, LCR28, LCR63, LCR66, LCR7, LCR82, LEA, LEA3, LEW3, LGT5, LHB1B1, LHB1B2, Lhca5, LHCB4.1, LHCB4.2,
LHCB6, LHY, LigB, LINC2, LIP1, LNO1, LP1, LPA2, LPA3, LPA66, LPLAT1, LPPbeta, LpxD1, LpxK, LQY1, LRB1, LSH2, LSH7, LSH8, LSM8, LTP6, LTPG1, LUP5, LYK4, LYK5,
LYM3, MAB1, MAC3B, MAF1, MAF3, MAG2, MAP1B, MAP65-9, MAPKKK14, MAPKKK21, MAPKKK5, MBD02, MBD11, MBF1C, MBP1, MBP2, MC1, MCA1, MCA2, MCM9, MDA1, MED8, MEE27, MEE48, MEE51,
MEE66, MEF22, MEF8S, MEF9, MEMB12, MES16, MES6, MFDX1, Mfl1, MGD2, MGT1, MGT2, MGT6, MGT9, MIND, MIOX1, MIOX2, MIOX5, MIPS1, MIPS3, MIR157c, MIR159c, MIR161, MIR171b, MIR171c,
MIR390b, MIR393b, MIR399b, MIR399f, MIR406, MIR413, MIR416, MIR418, MIR419, MIR774a, MIR777, MIR823, MIR833a, MIR842, MIR844, MIR846, MIR859, MIR866, MIR867, MKK7, MLO15, MLP43, MMD1, MMZ2, MOD1,
MORF4, MORF9, MOT2, MPK11, MPK7, MRH6, MRN1, MS2, MSH7, MSI2, MSP2, MTHFR1, MUS81, MYB107, MYB110, MYB115, MYB20, MYB3, MYB39, MYB3R-5, MYB46, MYB49, MYB52, MYB54, MYB57,
MYB60, MYB70, MYB73, MYB84, MYC4, NAC032, NAC045, NAC049, NADK3, NAK, NCED9, NCRK, NDB3, NDF5, NDT2, NF-YC8, NF-YC9, NFD2, NGA3, NHL2, NHX4, NHX5, NHX8, NIG, NIP4;2,
NMNAT, NOXY2, NPC3, NPU, NRAMP5, NRPA2, NRPB1, NRPB7, NRPB8A, NRPB9A, NS2, NSL1, NTL8, NUB, NUC-L1, NUDT5, NYE1, OFP15, OFP16, OFP9, OHP2, OMT1, OPS, OPT1, OPT4,
OPT8, OPT9, ORA47, ORC4, ORC5, ORG4, ORP1D, ORTHL, OTP80, OTS2, OWL1, OXP1, OZF2, P5CS1, PA2, PAB4, PAD1, PANC, PAO1, PAP12, PAP23, PAP24, PAP28, PAP5, PAP85,
PATL1, PCAP1, PDCB4, pde194, PDF1.2, PDF2, PDLP4, PEP7, PEPR1, PER4, PERK5, PERK7, PERK9, PETE1, PEX14, PFA-DSP1, PFK4, PG2, PGL5, PGM, PGN, PGR5, PGSIP5, PH1, Phox3,
PHT1;8, PHT4;5, PHYLLO, PIP1;5, PIP1A, PIPK10, PIPK11, PKL, PKR2, PLA2-GAMMA, PLC1, PLDALPHA2, PLDBETA2, PLP4, PM-ANT, PME31, PMI1, PMM, PMT1, PMT2, PNC1, PNT1, POD1, PP2-A12, PPa5,
PPCK2, PPD1, PPI2, PPK1, PPR2, PQL3, PREP2, PRK5, PRMT10, PROPEP6, PRP1, PRP39-2, PRP4, PRP40A, PRP40B, PRS3, PRXCB, PSBP-1, PSBP-2, PSBX, PSF1, PSF2, PSK2, PTAC14, PTR5,
PUB45, PUM14, PUM16, PUP6, PUX4, PYR4, PyrD, QQS, QRT3, QUA3, QWRF7, RA-5, RAB7B, RABC2A, RABH1e, RAC3, RAD50, RALFL11, RALFL24, RALFL4, RALFL6, RALFL7, RbcX1, RbcX2, RBK1,
RBL5, RBP47B, RBP47C, RBP47C', RCE1, RCI2B, RECQSIM, REP, REV3, RFNR2, RGF7, RGF9, RGP1, RH36, RHA3B, RHC1A, RHC2A, RHD2, RHD3, RID2, RING1, RIP2, RKD1, RKF2, RKF3,
RKL1, RL6, RLM1, RLP13, RLP5, RLP50, RMA1, RMA3, RNEE/G, RNS1, ROC4, ROD1, ROP1, ROPGEF1, ROPGEF13, ROPGEF6, RPA, RPF1, RPL21C, RPN10, rps15ab, RPS15AD, RPS28, RPT1A, RR12,
RR21, RR24, RRA2, RSH3, RSL4, RSY3, RTFL15, RTFL22, RTFL7, RTFL8, RUS4, RUS5, S1P, SAC8, SAHH2, SAMDC, SAR1B, SAUR22, SAUR23, SBP1, SCAMP4, SCAR4, SCE1, SCL13, SCL30,
SCL8, SCO3, SCPL15, scpl29, scpl36, scpl37, scpl39, scpl42, SCPL49, SCRL7, SDG29, SDG38, SDG4, SDH5, SEN1, SERAT1;1, SERPIN1, SETH3, SFP1, SGR9, SHA, SHM1, SIP4, SIS, SKIP3,
SKOR, SKP1, sks8, SLD5, SLK1, SMC5, SNF7.2, SNL1, SNOR105, SNRK2.10, SOM, SOUL-1, SP1L1, SP1L2, SPD1, SPH1, SPIK, SPL, SPL11, SPPA, SPS3F, SPT1, SQN, SR30, SR34a,
SRC2, SRD2, SRF2, STIPL1, STZ, SUB, SUC9, SULTR3;1, SUMO1, SUN1, SUN2, SUR1, SUS6, SUVR4, SVP, SWEET1, SWEET11, SWI1, SYCO ARATH, SYP111, SYP122, SYP131, SYP132, TAC1, TAF4,
TAF6B, TAP38, TBL2, TBL20, TBL3, TBL45, TBL6, TBL7, TCP16, TCP9, TED7, TET12, TET14, TET17, TET7, TET9, TFIIS, TFL1, TGA6, TH1, THA1, THI2.1, THY-1, TI1, TIFY8,
TIL1, TIP5;1, TMKL1, Toc90, TOPII, TPC1, TPPH, TPR10, TPR2, TPR9, TPS14, TRFL3, TRH1, TRM17, TRM24, TRM34, TRM6, TRM9, TRP1, TRS120, TRX-M4, TRX1, TSA1, TT2, TT4,
TTG2, TTL, TTN5, TTN7, TUA4, TUA5, TUB2, TUB8, TWD1, TY1, ty2, TYRDC, U2.3, UBA2A, UBC1, UBC25, UBC7, UBP18, UBP19, UBP24, UBP25, UBQ10, UBQ9, UCC1, UF3GT,
UGD1, UGD2, UGE5, UGP3, UGT71C4, UGT73B1, UGT80B1, UGT84B1, UMAMIT1, UMAMIT21, UMAMIT29, UMAMIT40, UMAMIT45, UNE14, UPL6, UREF, UVR3, VAM3, VEL2, VEP1, VFB1, VGD1, VGDH2, VHA-A1, VIIIB,
VIM1, VIN3, VPS24.2, VSR2, WAK3, WAT1, WAVE2, WDR5b, WHY3, WIN2, WLIM2a, WNK2, WOX12, WOX13, WRKY11, WRKY2, WRKY25, WRKY36, WRKY42, WRKY46, WRKY48, WRKY62, WRKY7, WRKY75, WVD2,
XBAT34, XBAT35, XCT, XIA, XIH, XRN4, XT1, XTH18, XTR6, XXT5, YCF37, YSL4, YSL5, YSL6, YY1, ZAC, ZAR1, ZF1, ZFHD1, ZFP7, ZIP4, ZIP6, ZPR1, ZTL

Regulon: MYB101 binding targets
Family: MYB
Product: myb domain protein 101
GEO sample: GSM1925416
